Transcription factor: ZNF440 (zinc finger protein 440)
Species: Homo sapiens
Database: ChEA3 tissue library, fibroblast
Content: genes co-expressed with the factor in samples of this tissue

Co-expressed genes (300):
SV2C, GLRA3, RP5-1000K24.2, ABCA13, DNAH2, PLIN5, CATIP, NCMAP, MPIG6B, VENTXP4, FRMD4B, CD28, ACSM3, PIGR, ZNF530, RNF222, ZNF665, RGR, MTND1P10, FCAR, CD160, RP11-44F14.1, YWHAQP5, NUCLEOLINP1, FAM227A,
IAPP, AC016712.1, ESYT3, ZNF793, GSDMB, GVINP1, HTN3, RP11-382D8.5, ZNF713, MS4A7, ACSL6, ZNF774, TCERG1L, MTCO1P25, ELMO1, ZNF283, CATSPERG, RP5-1198O20.5, MLXIPL, RPS6KA5, SPN, PIWIL2, AC110926.4, RPL9P28, VWC2,
DNASE1L3, NOTCH4, NDST4, VAV1, SLC26A8, CTB-167G5.6, PKD2L2, CRTAM, AC012454.4, MRPS5, BNIP3P1, TCF23, AC093698.1, TMED5, FBXW10, DELEC1, CCDC198, ARL11, FAM153B, HELB, AGMAT, SULT2B1, CTD-2014N11.1, CIBAR1P2, ANKRD23,
HAMP, KLHL32, COL28A1, ZC3H12D, BCAS3, ZRSR2, METTL15, HNRNPA1P3, IKZF3, RP11-627K11.1, CEACAM1, NOS1, CLEC3A, APOBEC3A, MTCO1P2, MAGEB3, FAM216B, RP11-307A17.2, BNIP3P28, CHST6, LRRC43, HBD, ACOT11, COX18, MPV17L,
DNAJC27, SCAMP1, SLC4A1APP1, GNG4, ERVMER34-1, ZNF580, RP11-33O4.2, RIC3, DRC8, ATP6V0D2, CYP1A2, SGK3, RPS6P20, AC156455.2, CARD14, PPP5D1P, CCNB3P1, SLCO2B1, ODCP, FAM221A, ZNF674, FAM9C, SEMA5A, PLA2G2C, SSX7,
CA5A, FCRL2, SLC1A6, NLRC3, PRRG4, RP11-586D19.1, ACKR2, FRRS1L, UBE2L5, AL353898.1, RP11-257K9.8, ZNF383, PRAM1, AARD, GPX6, RHOH, RPL24P2, LRRN2, CFAP92, PTPN3, SLC4A1AP, DCDC1, CDC20B, SLC52A1, TMEM266,
CAPS, SEPTIN7P2, GPR141, RRN3P1, ZBTB8B, CRX, C2orf81, RP5-961K14.2, CGAS, TF, CEACAM22P, AC005281.1, KLHL42, ZNF844, TTPA, RP11-730A19.5, DNAH7, NEK2, SPATA6L, MYLK3, ACBD7, PKD1L2, TSLIG3C, MAP3K15, KLRD1,
DNAAF1, SYTL1, RP11-74M13.4, INPP5B, GSDMC, VSIG1, CFAP97D1, RIMS2, CTD-3088G3.8, LRG1, NLRP12, CTD-2542C24.2, IYD, RP11-266L9.1, ITK, TNR, OTUD7B, KCNB1, CNKSR3, ZCCHC8, SLC15A4, TOGARAM2, TNFRSF9, B3GNT6, CFAP107,
ZNF431, KIR3DX1, NIBAN3, GGT6, AKAP5, FBXW12, PCDHA4, AC009967.3, TMEM213, PPARGC1B, HYAL4, OLA1P2, MEFV, STMND1, RNF125, ANKRD36BP2, UGT1A7, CREG2, ZNF347, TLR7, C2orf92, PSPN, CD22, RP11-270M14.1, SPIB,
F2RL3, METTL2B, IL10, MSH5, CLEC7A, CR1, RP11-566K19.12, CTCFL, RP11-646I6.3, PRR19, BCRP2, EYS, TERB1, PRND, RP11-153M7.3, DYNC2LI1, ANKRD44, BRI3BP, SERPINA10, NLRP8, KLK10, PDE6A, TAF8, ELOVL7, CTC-281F24.3,
ANKRD36B, ZNF20, TMPRSS11BNL, SHE, LRRC57, LRTOMT, TBC1D27P, ATP1A4, ZFP14, TMEM105, HCAR1, CXCR2, CYP4F11, TLCD3B, C4BPB, SH2D3A, CYP27C1, SULT2A1, EIF5P1, ZBTB3, ONECUT3, FRMPD1, AACS, RP11-583F2.1, DGKB,
HERC2P5, RDH13, PRSS27, HRH4, HERC2P8, GIMAP1, AP003068.18, GYG2P1, HMGB1P39, AGO3, PABPC1P11, AC004129.9, LY9, ELOCP33, KRABD5, RP11-294O2.1, HSPE1P27, ZNF843, CA6, SLC14A2, TRIM73, RP11-339B9.1, ATP10B, PDILT, CWC25
